Organism: Rattus norvegicus
Source: Gene Ontology annotations
Aspect: biological process
Evidence codes: IBA biological aspect of ancestor; IEA electronic annotation; ISO sequence orthology

Genes annotated directly (8):
- Adsl (adenylosuccinate lyase): involved in, IBA; IEA; ISO
- Adss1 (adenylosuccinate synthase 1): involved in, IBA; IEA
- Adss2 (adenylosuccinate synthase 2): acts upstream of or within, ISO | involved in, IBA; IEA; ISO
- Atic (5-aminoimidazole-4-carboxamide ribonucleotide formyltransferase/IMP cyclohydrolase): acts upstream of or within, ISO | involved in, IEA; ISO
- Gart (phosphoribosylglycinamide formyltransferase, phosphoribosylglycinamide synthetase, phosphoribosylaminoimidazole synthetase): acts upstream of or within, ISO | involved in, IEA; ISO
- Paics (phosphoribosylaminoimidazole carboxylase and phosphoribosylaminoimidazolesuccinocarboxamide synthase): acts upstream of or within, ISO | involved in, ISO
- Pfas (phosphoribosylformylglycinamidine synthase): acts upstream of or within, ISO | involved in, IEA; ISO
- Ppat (phosphoribosyl pyrophosphate amidotransferase): involved in, ISO

GO term: 'de novo' AMP biosynthetic process
The chemical reactions and pathways resulting in the formation of adenosine monophosphate (AMP) from inosine 5'-monophosphate (IMP).
Identifier: GO:0044208
Parent terms: is a AMP biosynthetic process
